# PRRC2C

Organism: Homo sapiens
Source: miEAA, NPInter mature

microRNAs (9):
hsa-miR-100-5p, hsa-miR-10b-3p, hsa-miR-135a-5p, hsa-miR-135b-3p, hsa-miR-149-3p, hsa-miR-218-1-3p, hsa-miR-324-3p, hsa-miR-342-3p, hsa-miR-877-3p
